# BIOCARTA_SUMO_PATHWAY

Organism: Homo sapiens
Source: MSigDB 2026.2.Hs, BioCarta pathways

Basic Mechanisms of SUMOylation

Members (6):
SUMO3, SUMO2, UBA2, SAE1, UBE2I, SUMO1
